ZNF747 (Homo sapiens): relations recorded in curated interaction databases

ZNF747 interacts with APP (BioGRID) [PMID 21244100]; APPBP2 (IntAct/BioGRID) [PMID 25416956]; C1QBP (BioGRID) [PMID 33961781]; CBX3 (BioGRID) [PMID 33961781]; CBX5 (IntAct/BioGRID) [PMID 20562864]; CHMP4B (BioGRID) [PMID 31586073]; CUL3 (BioGRID) [PMID 35563538]; CYGB (IntAct/BioGRID) [PMID 28514442, 33961781]; DCAF1 (BioGRID) [PMID 33961781]; EFEMP1 (IntAct/BioGRID) [PMID 28514442, 33961781]; ELAVL1 (BioGRID) [PMID 19322201]; FBLN5 (BioGRID) [PMID 33961781]; GTF3C4 (BioGRID) [PMID 33961781]; HNF4A (BIND) [PMID 14988562]; IL18 (IntAct/BioGRID) [PMID 28514442, 33961781]; INCA1 (IntAct/BioGRID) [PMID 32296183]; LBR (BioGRID) [PMID 33961781]; LTBP2 (BioGRID) [PMID 33961781]; MNAT1 (BioGRID) [PMID 33961781]; MRS2 (IntAct/BioGRID) [PMID 28514442, 33961781]; MZB1 (IntAct/BioGRID) [PMID 28514442, 33961781]; NISCH (BioGRID) [PMID 33961781]; NOTCH2 (BioGRID) [PMID 33961781]; PARP2 (IntAct) [PMID 21812934]; PIPSL (BioGRID) [PMID 33961781].
ZNF747 interacts with PKN2 (BioGRID) [PMID 33961781]; PSME3 (BioGRID) [PMID 33961781, 35271311]; PSME3IP1 (BioGRID) [PMID 33961781]; PSMG3 (BioGRID) [PMID 33961781]; PSMG4 (BioGRID) [PMID 33961781]; PTGDS (BioGRID) [PMID 33961781]; RBM14 (BioGRID) [PMID 33961781]; RHOU (BioGRID) [PMID 26598620]; SUFU (IntAct/BioGRID) [PMID 20211142, 25416956, 28514442, 31515488, 33961781]; TCF7L2 (BioGRID) [PMID 33961781]; TRIM28 (IntAct/BioGRID) [PMID 28514442, 33961781, 35271311]; TRIM33 (BioGRID) [PMID 33961781]; TUBB8 (BioGRID) [PMID 33961781]; VWCE (IntAct/BioGRID) [PMID 28514442, 33961781]; ZNF707 (IntAct/BioGRID) [PMID 26186194, 28514442, 33961781]; ZNF785 (IntAct/BioGRID) [PMID 28514442, 33961781].